Organism: Homo sapiens
Source: DisGeNET, all sources
Class: Disease or Syndrome

Score 0.3 or more (7):
CCND2, THAS, SIN3A, HYDIN, IFT122, CCDC88C, CRPPA

Disease: Post-Traumatic Hydrocephalus
UMLS: C0477432
